REACTOME_CHROMATIN_MODIFYING_ENZYMES
Homo sapiens, MSigDB 2026.2.Hs, Reactome pathways

Chromatin modifying enzymes

Exact source: R-HSA-3247509

Members (272):
ACTB, ACTL6A, ACTL6B, AEBP2, ARID1A, ARID1B, ARID2, ARID4A, ARID4B, ARID5B, ASH1L, ASH2L, ATF2, ATF7IP, ATXN7, ATXN7L3, BRD1, BRD8, BRMS1, BRPF1, BRPF3, BRWD1, CARM1, CCND1, CDK4,
CHD3, CHD4, CLOCK, COPRS, CREBBP, DMAP1, DNMT3A, DOT1L, DPY30, DR1, EED, EHMT1, EHMT2, ELP1, ELP2, ELP3, ELP4, ELP5, ELP6, ENY2, EP300, EP400, EPC1, EZH2, GATAD2A,
GATAD2B, GPS2, H2AB1, H2AC1, H2AC11, H2AC12, H2AC13, H2AC14, H2AC15, H2AC16, H2AC17, H2AC18, H2AC19, H2AC20, H2AC21, H2AC25, H2AC4, H2AC6, H2AC7, H2AC8, H2AJ, H2AX, H2AZ2, H2BC1, H2BC10,
H2BC11, H2BC12, H2BC13, H2BC14, H2BC15, H2BC17, H2BC18, H2BC21, H2BC26, H2BC3, H2BC4, H2BC5, H2BC6, H2BC7, H2BC8, H2BC9, H3C1, H3C10, H3C11, H3C12, H3C13, H3C14, H3C15, H3C2, H3C3,
H3C4, H3C6, H3C7, H3C8, H4C1, H4C11, H4C12, H4C13, H4C14, H4C15, H4C16, H4C2, H4C3, H4C4, H4C5, H4C6, H4C8, H4C9, HAT1, HCFC1, HDAC1, HDAC10, HDAC2, HDAC3, HDAC8,
HMG20B, ING3, ING4, ING5, JADE1, JADE2, JADE3, JAK2, JMJD6, KANSL1, KANSL2, KANSL3, KAT14, KAT2A, KAT2B, KAT5, KAT6A, KAT6B, KAT7, KAT8, KDM1A, KDM1B, KDM2A, KDM2B, KDM3A,
KDM3B, KDM4A, KDM4B, KDM4C, KDM4D, KDM5A, KDM5B, KDM5C, KDM5D, KDM6A, KDM6B, KDM7A, KMT2A, KMT2B, KMT2C, KMT2D, KMT5A, KMT5B, KMT5C, MBD3, MBIP, MCRS1, MEAF6, MECOM, MORF4L1,
MORF4L2, MRGBP, MSL1, MSL2, MSL3, MTA1, MTA2, MTA3, NCOA1, NCOA2, NCOR1, NCOR2, NFKB1, NFKB2, NSD1, NSD2, NSD3, OGT, PADI1, PADI2, PADI3, PADI4, PADI6, PAX3, PBRM1,
PHF2, PHF20, PHF21A, PHF8, PRDM16, PRDM9, PRMT1, PRMT3, PRMT5, PRMT6, PRMT7, RBBP4, RBBP5, RBBP7, RCOR1, RELA, REST, RIOX2, RPS2, RUVBL1, RUVBL2, SAP130, SAP18, SAP30, SAP30L,
SETD1A, SETD1B, SETD2, SETD3, SETD6, SETD7, SETDB1, SETDB2, SGF29, SMARCA2, SMARCA4, SMARCB1, SMARCC1, SMARCC2, SMARCD1, SMARCD2, SMARCD3, SMARCE1, SMYD2, SMYD3, SUDS3, SUPT20H, SUPT3H, SUPT7L, SUV39H1,
SUV39H2, SUZ12, TADA1, TADA2A, TADA2B, TADA3, TAF10, TAF12, TAF5L, TAF6L, TAF9, TBL1X, TBL1XR1, TRRAP, USP22, UTY, VPS72, WDR5, WDR77, YEATS2, YEATS4, ZZZ3
